LINC01343
Homo sapiens, Enrichr library lncHUB lncRNA Co-Expression

Set type: genes whose expression correlates most with the named gene across public RNA-seq samples
Resource: https://amp.pharm.mssm.edu/lnchub/

Genes (100):
ADGRF4 ALOX12B ALOXE3 BICD2 BNC1 BPIFC CDSN CEACAM19 CENPP CERS3 CLCA2 CNFN COL17A1 CYP27C1 DEFB103A DEFB103B DEFB4A DEFB4B DSC1 DSC2 DSG1 DSP EPGN FABP5 FAM25A
FAM25C FAM25G GJB2 GJB3 GJB5 GJB6 GNA15 GSDMA GSDMC IFFO2 IL20RB IL36RN IL38 IPPK IVL KCNK7 KLC3 KLK8 KLK9 KRT14 KRT16 KRT3 KRT6A KRT6B KRT6C
KRT72 KRT73 KRT74 KRT75 KRT76 KRT79 KRTDAP LCE3A LCE3D LCE3E LGALS7 LGALS7B LTB4R LTB4R2 LYPD3 LYPD5 MEAK7 NIPAL4 NOD2 PERP PGLYRP4 PKP1 PKP3 PLA2G4E POU3F1
PPP2R2C PSORS1C1 RHOD RIN1 RNASE7 RNF222 SACK1B SACK1C SACK1G SBSN SDR9C7 SERPINB5 SFN SH2D5 SLC10A6 SOX15 SPRR1A SPRR1B SPRR2B SPRR2D SPRR2E SPRR2G SPRR5 TRPV3 TUBA4A
